USP6
Homo sapiens, Harmonizome dataset Pathway Commons Protein-Protein Interactions

ubiquitin specific peptidase 6.  (NCBI Entrez Gene Database, 9098)

Link: http://www.ncbi.nlm.nih.gov/gene/9098
Set type: interacting protein
Association: protein-protein associations from low-throughput or high-throughput protein-protein interaction data
Measurement: association by data aggregation

Genes (28):
- ABCD3 (ATP binding cassette subfamily D member 3)
- FARSA (phenylalanyl-tRNA synthetase subunit alpha)
- MDFI (MyoD family inhibitor)
- KRT8 (keratin 8)
- SMC1A (structural maintenance of chromosomes 1A)
- VPS35 (VPS35 retromer complex component)
- ATXN7L3 (ataxin 7 like 3)
- MRPL39 (mitochondrial ribosomal protein L39)
- APP (amyloid beta precursor protein)
- UBXN1 (UBX domain protein 1)
- TUBA1A (tubulin alpha 1a)
- CDK1 (cyclin dependent kinase 1)
- MYL2 (myosin light chain 2)
- USP32 (ubiquitin specific peptidase 32)
- LRRC47 (leucine rich repeat containing 47)
- TRIP13 (thyroid hormone receptor interactor 13)
- ARF6 (ARF GTPase 6)
- UBC (ubiquitin C)
- YWHAB (tyrosine 3-monooxygenase/tryptophan 5-monooxygenase activation protein beta)
- CDC42 (cell division cycle 42)
- CALM1 (calmodulin 1)
- ERP44 (endoplasmic reticulum protein 44)
- KRT19 (keratin 19)
- HIGD1A (HIG1 hypoxia inducible domain family member 1A)
- RAC1 (Rac family small GTPase 1)
- RAB33B (RAB33B, member RAS oncogene family)
- KRT18 (keratin 18)
- ANKRD44 (ankyrin repeat domain 44)
